Organism: Mus musculus
Source: Alliance of Genome Resources curated wild-type expression (part 2 of 2)
Aspect: anatomical structure

Genes expressed here, continued:
- Mmgt1: (TS23, RNA in situ) PMID:21267068
- Mmp8: (TS23, RNA in situ) PMID:21267068
- Mmp9: (TS23, RNA in situ) PMID:21267068
- Mob3b (MOB kinase activator 3B): (TS23, RNA in situ) PMID:21267068
- Mpped1: (TS23, RNA in situ) PMID:21267068
- Mrpl20 (mitochondrial ribosomal protein L20): (TS23, RNA in situ) PMID:21267068
- Mrpl24: (TS23, RNA in situ) PMID:21267068
- Mrps27: (TS23, RNA in situ) PMID:21267068
- Msmo1: (TS23, RNA in situ) PMID:21267068
- Msx1: (TS24, RNA in situ) PMID:21402782
- Msx2: (TS23, RNA in situ) PMID:21267068
- Mtap: (TS23, RNA in situ) PMID:21267068
- Mtcl1: (TS23, RNA in situ) PMID:21267068
- Mthfd1: (TS23, RNA in situ) PMID:21267068
- Mtmr7: (TS23, RNA in situ) PMID:21267068
- Mtx1: (TS23, RNA in situ) PMID:21267068
- Myb: (TS23, RNA in situ) PMID:21267068
- Mybbp1a: (TS23, RNA in situ) PMID:21267068
- Mybl2: (TS23, RNA in situ) PMID:21267068
- Mycn: (TS23, RNA in situ) PMID:21267068
- Myh14: (TS23, RNA in situ) PMID:21267068
- Myo19: (TS23, RNA in situ) PMID:21267068
- Nacc2: (TS23, RNA in situ) PMID:21267068
- Nat10 (N-acetyltransferase 10): (TS23, RNA in situ) PMID:21267068
- Nav2: (TS23, RNA in situ) PMID:21267068
- Nbl1: (TS23, RNA in situ) PMID:21267068
- Ncan: (TS22, RT-PCR) PMID:32220631
- Ncapg: (TS23, RNA in situ) PMID:21267068
- Nceh1: (TS23, RNA in situ) PMID:21267068
- Ncmap: (TS23, RNA in situ) PMID:21267068
- Ncoa6: (TS23, RNA in situ) PMID:21267068
- Ncor2: (TS23, RNA in situ) PMID:21267068
- Ndufa9 (NADH:ubiquinone oxidoreductase subunit A9): (TS23, RNA in situ) PMID:21267068
- Ndufs1: (TS23, RNA in situ) PMID:21267068
- Ndufs5-ps: (TS23, RNA in situ) PMID:21267068
- Nectin4: (TS23, RNA in situ) PMID:21267068
- Nedd9: (TS23, RNA in situ) PMID:21267068
- Nefl: (TS23, RNA in situ) PMID:21267068
- Nell2: (TS23, RNA in situ) PMID:21267068
- Nherf1: (TS23, RNA in situ) PMID:21267068
- Nhlrc2: (TS23, RNA in situ) PMID:21267068
- Nip7: (TS23, RNA in situ) PMID:21267068
- Nipsnap1: (TS23, RNA in situ) PMID:21267068
- Nkx2-3: (TS23, RNA in situ) PMID:21267068
- Nkx3-1: (TS23, RNA in situ) PMID:21267068
- Nme7: (TS23, RNA in situ) PMID:21267068
- Noc4l: (TS23, RNA in situ) PMID:21267068
- Nod1: (TS23, RNA in situ) PMID:21267068
- Nop14: (TS23, RNA in situ) PMID:21267068
- Nop2: (TS23, RNA in situ) PMID:21267068
- Notch1: (TS21, RNA in situ) PMID:10704869; (TS23, RNA in situ) PMID:21267068
- Notch2: (TS21, RNA in situ) PMID:10704869
- Npnt: (TS23, RNA in situ) PMID:21267068
- Nr2f2: (TS23, RNA in situ) PMID:21267068
- Nrip1: (TS23, RNA in situ) PMID:21267068
- Nts: (TS23, RNA in situ) PMID:21267068
- Nuak1 (NUAK family, SNF1-like kinase, 1): (TS23, RNA in situ) PMID:21267068
- Nudt11: (TS23, RNA in situ) PMID:21267068
- Nup43: (TS23, RNA in situ) PMID:21267068
- Nupr1: (TS23, RNA in situ) PMID:21267068
- Nutf2: (TS23, RNA in situ) PMID:21267068
- Ocln: (TS26, immunohistochemistry) PMID:12507281
- Olfm1: (TS23, RNA in situ) PMID:21267068
- Olfml2b: (TS23, RNA in situ) PMID:21267068
- Olfml3: (TS23, RNA in situ) PMID:21267068
- Ooep: (TS23, RNA in situ) PMID:21267068
- Opa3: (TS22, RNA in situ) PMID:27106103
- Orai2 (ORAI calcium release-activated calcium modulator 2): (TS23, RNA in situ) PMID:21267068
- Orc5: (TS23, RNA in situ) PMID:21267068
- Orc6: (TS23, RNA in situ) PMID:21267068
- Otx1: (TS23, RNA in situ) PMID:21267068
- P3h1: (TS22, RT-PCR) PMID:32220631
- P4ha1: (TS23, RNA in situ) PMID:21267068
- Pabpc6 (poly(A) binding protein, cytoplasmic 6): (TS23, RNA in situ) PMID:21267068
- Pak1: (TS23, RNA in situ) PMID:21267068
- Pak6: (TS23, RNA in situ) PMID:21267068
- Pald1: (TS23, RNA in situ) PMID:21267068
- Pam: (TS23, RNA in situ) PMID:21267068
- Pappa2: (TS23, RNA in situ) PMID:21267068
- Paral1 (PPARG activating RBM14 associated lncRNA 1): (TS23, RNA in situ) PMID:21267068
- Pard6g: (TS23, RNA in situ) PMID:21267068
- Parm1: (TS23, RNA in situ) PMID:21267068
- Parp8: (TS23, RNA in situ) PMID:21267068
- Parvb: (TS23, RNA in situ) PMID:21267068
- Patz1: (TS23, RNA in situ) PMID:21267068
- Pax9: (TS23, RNA in situ) PMID:21267068
- Pbk: (TS23, RNA in situ) PMID:21267068
- Pcmtd1 (protein-L-isoaspartate (D-aspartate) O-methyltransferase domain containing 1): (TS23, RNA in situ) PMID:21267068
- Pcna: (TS28, immunohistochemistry) PMID:23713787
- Pcolce: (TS23, RNA in situ) PMID:12393877
- Pcolce2 (procollagen C-endopeptidase enhancer 2): (TS23, RNA in situ) PMID:21267068
- Pcsk9: (TS23, RNA in situ) PMID:21267068
- Pcyt1b: (TS23, RNA in situ) PMID:21267068
- Pdcd7: (TS23, RNA in situ) PMID:21267068
- Pde9a: (TS23, RNA in situ) PMID:21267068
- Pdgfa: (TS23, RNA in situ) PMID:21267068
- Pdk1: (TS23, RNA in situ) PMID:21267068
- Pds5a: (TS23, RNA in situ) PMID:21267068
- Pdxk: (TS23, RNA in situ) PMID:21267068
- Peli1: (TS23, RNA in situ) PMID:21267068
- Perp: (TS23, RNA in situ) PMID:21267068
- Pfkfb3: (TS23, RNA in situ) PMID:21267068
- Pfkl: (TS23, RNA in situ) PMID:21267068
- Pfkp (phosphofructokinase, platelet): (TS23, RNA in situ) PMID:21267068
- Pgk1: (TS23, RNA in situ) PMID:21267068
- Phex: (TS26, RNA in situ) PMID:9524191
- Phf11d (PHD finger protein 11D): (TS23, RNA in situ) PMID:21267068
- Phf14: (TS23, RNA in situ) PMID:21267068
- Phlda1: (TS23, RNA in situ) PMID:21267068
- Pik3r1: (TS23, RNA in situ) PMID:21267068
- Pip4k2a: (TS23, RNA in situ) PMID:21267068
- Pip5k1a: (TS23, RNA in situ) PMID:21267068
- Pithd1: (TS23, RNA in situ) PMID:21267068
- Pitrm1: (TS23, RNA in situ) PMID:21267068
- Pitx1: (TS23, RNA in situ) PMID:21267068
- Pitx2: (TS23, RNA in situ) PMID:21267068
- Pklr (pyruvate kinase liver and red blood cell): (TS23, RNA in situ) PMID:21267068
- Pkp1: (TS23, RNA in situ) PMID:21267068
- Plcd3: (TS23, RNA in situ) PMID:21267068
- Plch2: (TS23, RNA in situ) PMID:21267068
- Plekha2 (pleckstrin homology domain containing A2): (TS23, RNA in situ) PMID:21267068
- Plekha3: (TS23, RNA in situ) PMID:21267068
- Plekha7: (TS23, RNA in situ) PMID:21267068
- Plekhg3: (TS23, RNA in situ) PMID:21267068
- Plod3: (TS23, RNA in situ) PMID:21267068
- Pola2: (TS23, RNA in situ) PMID:21267068
- Polr2b: (TS23, RNA in situ) PMID:21267068
- Polr2k: (TS23, RNA in situ) PMID:21267068
- Polr2l: (TS23, RNA in situ) PMID:21267068
- Por (cytochrome p450 oxidoreductase): (TS23, RNA in situ) PMID:21267068
- Postn: (TS28, immunohistochemistry) PMID:15386274
- Ppa1: (TS23, RNA in situ) PMID:21267068
- Ppargc1a: (TS23, RNA in situ) PMID:21267068
- Ppil1: (TS23, RNA in situ) PMID:21267068
- Ppip5k2: (TS23, RNA in situ) PMID:21267068
- Ppl: (TS23, RNA in situ) PMID:21267068
- Ppme1: (TS23, RNA in situ) PMID:21267068
- Ppp1r3b: (TS23, RNA in situ) PMID:21267068
- Ppp2r1b: (TS23, RNA in situ) PMID:21267068
- Prdm15: (TS23, RNA in situ) PMID:21267068
- Preb: (TS23, RNA in situ) PMID:21267068
- Prickle1: (TS23, RNA in situ) PMID:21267068
- Prim2: (TS23, RNA in situ) PMID:21267068
- Prkar1a: (TS22, RNA in situ) PMID:24755349; (TS26, RNA in situ) PMID:24755349; 1 more
- Prkci: (TS23, RNA in situ) PMID:21267068
- Prkcq: (TS22, RT-PCR) PMID:23531410
- Prmt1: (TS23, RNA in situ) PMID:21267068
- Prnp: (TS26, immunohistochemistry) PMID:21083616; (TS23, RNA in situ) PMID:21267068
- Prpf38a: (TS23, RNA in situ) PMID:21267068
- Prr15: (TS23, RNA in situ) PMID:21267068
- Prrx2: (TS23, RNA in situ) PMID:21267068
- Prss23: (TS23, RNA in situ) PMID:21267068
- Prxl2a: (TS23, RNA in situ) PMID:21267068
- Psma1: (TS23, RNA in situ) PMID:21267068
- Psma3: (TS23, RNA in situ) PMID:21267068
- Psmb3: (TS23, RNA in situ) PMID:21267068
- Psmc3ip: (TS23, RNA in situ) PMID:21267068
- Psmd12: (TS23, RNA in situ) PMID:21267068
- Psme3ip1: (TS23, RNA in situ) PMID:21267068
- Ptch1: (TS22, RNA in situ) PMID:9655803; (TS21, RNA in situ) PMID:9655803; 1 more
- Ptgfr: (TS23, RNA in situ) PMID:21267068
- Pthlh: (TS22, knock-in reporter) PMID:16355280; (TS24, knock-in reporter) PMID:16355280
- Ptp4a1: (TS23, RNA in situ) PMID:21267068
- Pus7l (pseudouridylate synthase 7-like): (TS23, RNA in situ) PMID:21267068
- Pwwp3a: (TS23, RNA in situ) PMID:21267068
- Rab6a: (TS23, RNA in situ) PMID:21267068
- Rad54l: (TS23, RNA in situ) PMID:21267068
- Rai14 (retinoic acid induced 14): (TS23, RNA in situ) PMID:21267068
- Ralgps2 (Ral GEF with PH domain and SH3 binding motif 2): (TS23, RNA in situ) PMID:21267068
- Rapgef5: (TS23, RNA in situ) PMID:31163262
- Rarb: (TS23, RNA in situ) PMID:21267068
- Rasa3: (TS23, RNA in situ) PMID:21267068
- Rassf9: (TS23, RNA in situ) PMID:21267068
- Rcc2: (TS23, RNA in situ) PMID:21267068
- Reep2: (TS23, RNA in situ) PMID:21267068
- Rela: (TS23, RNA in situ) PMID:21267068
- Rimklb: (TS23, RNA in situ) PMID:21267068
- Ripk3: (TS23, RNA in situ) PMID:21267068
- Rmp64: (TS23, RNA in situ) PMID:21267068
- Rnf138: (TS23, RNA in situ) PMID:21267068
- Rnf144b: (TS23, RNA in situ) PMID:21267068
- Rnmt: (TS23, RNA in situ) PMID:21267068
- Robo1: (TS23, RNA in situ) PMID:21267068
- Rogdi: (TS28, RT-PCR) PMID:38172607
- Rps27l (ribosomal protein S27-like): (TS23, RNA in situ) PMID:21267068
- Rrm1: (TS23, RNA in situ) PMID:21267068
- Rrs1: (TS23, RNA in situ) PMID:21267068
- Runx1: (TS27, RNA in situ) PMID:14516670; (TS23, RNA in situ) PMID:21267068
- Runx2: (TS26, RNA in situ) PMID:19783797; (TS23, RNA in situ) PMID:21267068; 1 more
- Runx3: (TS27, RNA in situ) PMID:14516670; (TS23, RNA in situ) PMID:21267068
- S100a10: (TS23, RNA in situ) PMID:21267068
- S100a9: (TS23, RNA in situ) PMID:21267068
- S1pr2: (TS23, RNA in situ) PMID:21267068
- Sack1f: (TS23, RNA in situ) PMID:21267068
- Sack1h: (TS28, RNA in situ) PMID:19545854; (TS24, RNA in situ) PMID:19545854; 1 more
- Saraf: (TS23, RNA in situ) PMID:21267068
- Sart1: (TS23, RNA in situ) PMID:21267068
- Sat1: (TS23, RNA in situ) PMID:21267068
- Scarb1: (TS23, RNA in situ) PMID:21267068
- Scd3: (TS23, RNA in situ) PMID:21267068
- Schip1: (TS23, RNA in situ) PMID:21267068
- Scube3: (TS21, knock-in reporter) PMID:20957652
- Sdc1: (TS28, immunohistochemistry) PMID:17608588; (TS22, RT-PCR) PMID:32220631
- Sdc2: (TS22, RT-PCR) PMID:32220631
- Sdc3: (TS22, RT-PCR) PMID:32220631
- Sdc4: (TS22, RT-PCR) PMID:32220631
- Sec11a: (TS23, RNA in situ) PMID:21267068
- Sec16b: (TS23, RNA in situ) PMID:21267068
- Sec61a1: (TS23, RNA in situ) PMID:21267068
- Sem1: (TS23, RNA in situ) PMID:21267068
- Sema3d: (TS23, RNA in situ) PMID:21267068
- Serinc5 (serine incorporator 5): (TS23, RNA in situ) PMID:21267068
- Serp1: (TS23, RNA in situ) PMID:21267068
- Serpinb1b: (TS23, RNA in situ) PMID:21267068
- Serpinb5: (TS23, RNA in situ) PMID:21267068
- Serpinb6b: (TS23, RNA in situ) PMID:21267068
- Serpine2: (TS23, RNA in situ) PMID:21267068
- Sfrp1: (TS22, RT-PCR) PMID:23531410
- Sfrp2: (TS22, RT-PCR) PMID:23531410
- Sgms2 (sphingomyelin synthase 2): (TS23, RNA in situ) PMID:21267068
- Shh: (TS23, RNA in situ) PMID:21267068; (TS21, RNA in situ) PMID:21455944; 3 more
- Shmt1: (TS23, RNA in situ) PMID:21267068
- Shox2: (TS22, RT-PCR) PMID:23531410
- Slc12a2: (TS23, RNA in situ) PMID:21267068
- Slc16a1: (TS23, RNA in situ) PMID:21267068
- Slc16a2: (TS23, RNA in situ) PMID:21267068
- Slc1a5: (TS23, RNA in situ) PMID:21267068
- Slc25a13: (TS23, RNA in situ) PMID:21267068
- Slc25a39: (TS23, RNA in situ) PMID:21267068
- Slc26a7: (TS23, RNA in situ) PMID:21267068
- Slc27a1: (TS23, RNA in situ) PMID:21267068
- Slc2a1: (TS23, RNA in situ) PMID:21267068; (TS28, immunohistochemistry) PMID:22226978
- Slc2a2: (TS28, immunohistochemistry) PMID:22226978
- Slc31a1: (TS23, RNA in situ) PMID:21267068
- Slc35b1: (TS23, RNA in situ) PMID:21267068
- Slc35e1: (TS23, RNA in situ) PMID:21267068
- Slc35f2 (solute carrier family 35, member F2): (TS23, RNA in situ) PMID:21267068
- Slc35g2: (TS23, RNA in situ) PMID:21267068
- Slc36a1: (TS23, RNA in situ) PMID:21267068
- Slc38a1: (TS23, RNA in situ) PMID:21267068
- Slc38a2: (TS23, RNA in situ) PMID:21267068
- Slc38a7: (TS23, RNA in situ) PMID:21267068
- Slc39a10: (TS23, RNA in situ) PMID:21267068
- Slc39a4 (solute carrier family 39 (zinc transporter), member 4): (TS23, RNA in situ) PMID:21267068
- Slc39a8: (TS23, RNA in situ) PMID:21267068
- Slc3a2: (TS23, RNA in situ) PMID:21267068
- Slc6a6: (TS23, RNA in situ) PMID:21267068
- Slc7a1: (TS23, RNA in situ) PMID:21267068
- Slc7a5: (TS23, RNA in situ) PMID:21267068
- Slc9b2: (TS23, RNA in situ) PMID:21267068
- Smad1: (TS25, immunohistochemistry) PMID:22753148
- Smad5: (TS25, immunohistochemistry) PMID:22753148; (TS23, RNA in situ) PMID:21267068
- Smad9: (TS25, immunohistochemistry) PMID:22753148
- Smarca4 (SWI/SNF related, matrix associated, actin dependent regulator of chromatin, subfamily a, member 4): (TS23, RNA in situ) PMID:21267068
- Smc2: (TS23, RNA in situ) PMID:21267068
- Smc4: (TS23, RNA in situ) PMID:21267068
- Smoc2: (TS22, RT-PCR) PMID:23531410
- Smpd3 (sphingomyelin phosphodiesterase 3, neutral): (TS23, RNA in situ) PMID:21267068
- Sms: (TS23, RNA in situ) PMID:21267068
- Smurf1: (TS23, RNA in situ) PMID:21267068
- Smyd5: (TS23, RNA in situ) PMID:21267068
- Snrpn: (TS23, RNA in situ) PMID:21267068
- Snurf: (TS23, RNA in situ) PMID:21267068
- Snx10: (TS27, immunohistochemistry) PMID:22174188
- Snx5 (sorting nexin 5): (TS23, RNA in situ) PMID:21267068
- Socs6: (TS23, RNA in situ) PMID:21267068
- Sod2: (TS23, RNA in situ) PMID:21267068
- Sorbs1: (TS23, RNA in situ) PMID:21267068
- Sost (sclerostin): (TS21, RNA in situ) PMID:38274045; (TS24, immunohistochemistry) PMID:21329818; 5 more
- Sostdc1: (TS23, RNA in situ) PMID:21267068
- Sox2: (TS24, RT-PCR) PMID:22835638; (TS21, RT-PCR) PMID:22835638; 6 more
- Sox4: (TS23, RNA in situ) PMID:21267068
- Sox8: (TS23, RNA in situ) PMID:21267068
- Sp5: (TS23, RNA in situ) PMID:21267068
- Sp6: (TS22, RNA in situ) PMID:14551215; (TS23, RNA in situ) PMID:21267068; 2 more
- Spdl1: (TS23, RNA in situ) PMID:21267068
- Spint2: (TS23, RNA in situ) PMID:21267068
- Spock1: (TS22, RT-PCR) PMID:32220631; (TS23, RNA in situ) PMID:21267068
- Spry4: (TS23, RNA in situ) PMID:21267068
- Sptlc3: (TS23, RNA in situ) PMID:21267068
- Srd5a1: (TS23, RNA in situ) PMID:21267068
- Srgn: (TS22, RT-PCR) PMID:32220631
- Srpx2: (TS23, RNA in situ) PMID:21267068
- Ssr1: (TS23, RNA in situ) PMID:21267068
- Ssr4: (TS23, RNA in situ) PMID:21267068
- St14: (TS23, RNA in situ) PMID:21267068
- Stam2: (TS23, RNA in situ) PMID:21267068
- Stambpl1: (TS23, RNA in situ) PMID:21267068
- Stk40: (TS23, RNA in situ) PMID:21267068
- Stmn2: (TS23, RNA in situ) PMID:21267068
- Strap: (TS23, RNA in situ) PMID:21267068
- Stx18 (syntaxin 18): (TS23, RNA in situ) PMID:21267068
- Suclg2: (TS23, RNA in situ) PMID:21267068
- Supt16: (TS23, RNA in situ) PMID:21267068
- Syap1: (TS23, RNA in situ) PMID:21267068
- Synpo: (TS23, RNA in situ) PMID:21267068
- Syt1: (TS23, RNA in situ) PMID:21267068
- Syt13: (TS23, RNA in situ) PMID:21267068
- Taco1: (TS23, RNA in situ) PMID:21267068
- Tacstd2: (TS23, RNA in situ) PMID:21267068
- Tafa4: (TS23, RNA in situ) PMID:21267068
- Taok1: (TS23, RNA in situ) PMID:21267068
- Tbc1d8: (TS23, RNA in situ) PMID:21267068
- Tbrg1 (transforming growth factor beta regulated gene 1): (TS23, RNA in situ) PMID:21267068
- Tbx1: (TS23, RNA in situ) PMID:21267068; (TS27, knock-in reporter) PMID:20816801
- Tcaf2: (TS23, RNA in situ) PMID:21267068
- Tcf25: (TS26, RNA in situ) PMID:12107429; (TS23, RNA in situ) PMID:21267068
- Tent4a: (TS23, RNA in situ) PMID:21267068
- Tes: (TS23, RNA in situ) PMID:21267068
- Tex19.1: (TS23, RNA in situ) PMID:21267068
- Tfip11: (TS23, RNA in situ) PMID:21267068
- Tgfb1: (TS23, RNA in situ) PMID:21267068
- Tgfbr3: (TS22, RT-PCR) PMID:32220631
- Tgif2: (TS23, RNA in situ) PMID:15749073; (TS23, RNA in situ) PMID:21267068
- Thbd: (TS22, RT-PCR) PMID:32220631; (TS23, RNA in situ) PMID:21267068
- Thy1: (TS23, RNA in situ) PMID:21267068
- Tiam1: (TS23, RNA in situ) PMID:21267068
- Timcc: (TS23, RNA in situ) PMID:21267068
- Timm23: (TS23, RNA in situ) PMID:21267068
- Timm8b: (TS23, RNA in situ) PMID:21267068
- Timp1: (TS25, RNA in situ) PMID:2120112
- Timp3: (TS23, RNA in situ) PMID:21267068
- Tlx1: (TS23, RNA in situ) PMID:21267068
- Tmed3: (TS23, RNA in situ) PMID:21267068
- Tmem132c: (TS23, RNA in situ) PMID:21267068
- Tmem184c: (TS23, RNA in situ) PMID:21267068
- Tmem254: (TS23, RNA in situ) PMID:21267068
- Tmem9: (TS23, RNA in situ) PMID:21267068
- Tmem97 (transmembrane protein 97): (TS23, RNA in situ) PMID:21267068
- Tnfrsf19: (TS23, RNA in situ) PMID:21267068
- Tnni1: (TS23, RNA in situ) PMID:21267068
- Tonsl: (TS23, RNA in situ) PMID:21267068
- Tpgs2: (TS23, RNA in situ) PMID:21267068
- Tpr: (TS23, RNA in situ) PMID:21267068
- Trappc4: (TS23, RNA in situ) PMID:21267068
- Trim25 (tripartite motif-containing 25): (TS23, RNA in situ) PMID:21267068
- Trim29: (TS23, RNA in situ) PMID:21267068
- Trip13: (TS23, RNA in situ) PMID:21267068
- Trmt10c (tRNA methyltransferase 10C, mitochondrial RNase P subunit): (TS23, RNA in situ) PMID:21267068
- Trp53: (TS26, RNA in situ) PMID:9651526
- Trp63: (TS23, RNA in situ) PMID:21267068; (TS24, RNA in situ) PMID:21402782
- Trp73 (transformation related protein 73): (TS23, RNA in situ) PMID:21267068
- Trrap: (TS23, RNA in situ) PMID:21267068
- Tspan4: (TS23, RNA in situ) PMID:21267068
- Tspan6: (TS23, RNA in situ) PMID:21267068
- Tspear: (TS23, RNA in situ) PMID:21267068
- Tubg2: (TS23, RNA in situ) PMID:21267068
- Tuft1: (TS23, RNA in situ) PMID:21267068
- Tulp4: (TS23, RNA in situ) PMID:21267068
- Txnl4a: (TS23, RNA in situ) PMID:21267068
- Txnrd1: (TS23, RNA in situ) PMID:21267068
- Txnrd2: (TS23, RNA in situ) PMID:21267068
- Ubash3b: (TS23, RNA in situ) PMID:21267068
- Ube2e1: (TS23, RNA in situ) PMID:21267068
- Ube2j1: (TS23, RNA in situ) PMID:21267068
- Uchl1: (TS23, RNA in situ) PMID:21267068
- Uchl4: (TS23, RNA in situ) PMID:21267068
- Uchl5: (TS23, RNA in situ) PMID:21267068
- Uck2: (TS23, RNA in situ) PMID:21267068
- Uhrf1: (TS23, RNA in situ) PMID:21267068
- Unc5d: (TS23, RNA in situ) PMID:21267068
- Ung: (TS23, RNA in situ) PMID:21267068
- Uqcr10 (ubiquinol-cytochrome c reductase, complex III subunit X): (TS23, RNA in situ) PMID:21267068
- Uqcrh: (TS23, RNA in situ) PMID:21267068
- Usf1: (TS23, RNA in situ) PMID:21267068
- Usp15 (ubiquitin specific peptidase 15): (TS23, RNA in situ) PMID:21267068
- Usp53: (TS23, RNA in situ) PMID:21267068
- Utp25: (TS23, RNA in situ) PMID:21267068
- Vangl2: (TS23, RNA in situ) PMID:21267068
- Vav3: (TS23, RNA in situ) PMID:21267068
- Vcan (versican): (TS22, RT-PCR) PMID:32220631
- Vdr (vitamin D (1,25-dihydroxyvitamin D3) receptor): (TS28, RNA in situ) PMID:42261672
- Vgll4: (TS23, RNA in situ) PMID:21267068
- Vldlr: (TS23, RNA in situ) PMID:21267068
- Wasf1 (WASP family, member 1): (TS23, RNA in situ) PMID:21267068
- Wdr43: (TS23, RNA in situ) PMID:21267068
- Wnk4: (TS23, RNA in situ) PMID:21267068
- Wnt10a: (TS27, RNA in situ) PMID:38274045; (TS24, RNA in situ) PMID:19806668; 3 more
- Wnt11: (TS26, RNA in situ) PMID:19806668
- Wnt6: (TS26, RNA in situ) PMID:19806668
- Wscd1: (TS23, RNA in situ) PMID:21267068
- Zbtb7b: (TS23, RNA in situ) PMID:21267068
- Zfp184 (zinc finger protein 184 (Kruppel-like)): (TS23, RNA in situ) PMID:21267068
- Zfp219: (TS23, RNA in situ) PMID:21267068
- Zfp354c: (TS28, immunohistochemistry) PMID:12070276
- Zfp385a: (TS23, RNA in situ) PMID:21267068
- Zfp462: (TS23, RNA in situ) PMID:21267068
- Zfp599: (TS23, RNA in situ) PMID:21267068
- Zfp664: (TS23, RNA in situ) PMID:21267068
- Zfp703: (TS23, RNA in situ) PMID:21267068
- Zmat4: (TS23, RNA in situ) PMID:21267068
- Znrd2: (TS23, RNA in situ) PMID:21267068

Further genes annotated to more specific terms (66):
Spry2, Bmpr1b, Satb2, Pcdhga12, Lgr5, Traf3, Egr1, Dlx6, Tjp2, Nectin1, Axin2, Wnt5b, Aldh1a1, Dkk3, Dspp, Traf4, Tcf7, Wnt4, Six1, Ctnnb1, Crabp1, Mir143, Eaf2, Tjp1, Slc26a2,
Ibsp, Bmpr1a, Wnt5a, Mmp11, Fam20c, Rpl21, Nog, Hey1, Fgf4, Lamb3, Yeats4, Reln, Cdh1, Wnt3a, Dact2, Dkk2, Itga4, Timp2, Foxj1, Wnt7b, Bmp4, Dact1, Bcl11b, Xbp1, Wnt7a,
Traf2, Pcp4, Fxn, Tfap2a, Hyal2, Slc10a7, Aldh1a2, Cdk4, Tfap2b, Pdlim7, Fgfr2, Mir145a, Wnt10b, Acp5, Hey2, Alcam

Structure: lower jaw incisor
Identifier: EMAPA:17918
Parent terms: is a incisor; part of lower jaw tooth
Child terms with annotated genes: lower jaw incisor epithelium (87); lower jaw incisor mesenchyme (85); lower jaw incisor dental follicle (15)
